GO term: neuromast hair cell differentiation
Species: Danio rerio
Database: Gene Ontology annotations
Description: The process in which a relatively unspecialized cell acquires specialized features of a neuromast hair cell. Hair cells are the sensory receptors of the neuromast and are located in a portion of the neuromast called the sensory strip. Each hair cell of the neuromast is morphologically polarized as a result of the relative position of the single kinocilium and the clusters of stereocilia on its apical surface. There are approximately seven hair cells within each neuromast, with each hair cell innervated by afferent and efferent neurons.
Identifier: GO:0048886
Parent terms: is a hair cell differentiation; is a mechanoreceptor differentiation; part of neuromast development
Child terms with annotated genes: neuromast hair cell development (22); anterior lateral line neuromast hair cell differentiation (2); posterior lateral line neuromast hair cell differentiation (10); neuromast hair cell differentiation involved in neuromast regeneration (3)
Aspect: biological process
Evidence codes: IMP mutant phenotype

Genes annotated directly (1):
- prox1a (prospero homeobox 1a): acts upstream of or within, IMP PMID:19948062

Further genes annotated to more specific terms (27):
trrap, atoh1a, lhfpl5b, irx4a, mcoln1b, atp6v0d1, ybx1, neurod1, pho, insm1a, slc33a2, smpx, abcb6a, dcdc2b, lrp5, mcoln1a, slc4a2b, slc44a4, hcn1, stat3, gmds, irf7, tmem132e, gpr156, otofb,
s1pr2, atp11a
